# positive regulation of ATP-dependent activity (GO:0032781)

Organism: Homo sapiens
Source: miEAA, GO Annotations indirect mature

microRNAs (605):
hsa-let-7a-3p, hsa-let-7a-5p, hsa-let-7b-3p, hsa-let-7b-5p, hsa-let-7c-5p, hsa-let-7d-5p, hsa-let-7e-5p, hsa-let-7f-1-3p, hsa-let-7f-5p, hsa-let-7g-3p, hsa-let-7g-5p, hsa-let-7i-3p, hsa-let-7i-5p, hsa-miR-1-3p, hsa-miR-100-5p, hsa-miR-101-3p, hsa-miR-103a-3p, hsa-miR-106a-3p, hsa-miR-106a-5p, hsa-miR-106b-5p, hsa-miR-107, hsa-miR-10a-5p, hsa-miR-10b-5p, hsa-miR-1185-5p, hsa-miR-1197,
hsa-miR-1199-5p, hsa-miR-1200, hsa-miR-1207-3p, hsa-miR-122-5p, hsa-miR-1225-3p, hsa-miR-1228-3p, hsa-miR-1229-3p, hsa-miR-122b-3p, hsa-miR-1233-3p, hsa-miR-1233-5p, hsa-miR-1234-3p, hsa-miR-1238-3p, hsa-miR-124-3p, hsa-miR-124-5p, hsa-miR-1247-3p, hsa-miR-1255a, hsa-miR-1255b-5p, hsa-miR-125a-5p, hsa-miR-1265, hsa-miR-1268a, hsa-miR-1268b, hsa-miR-1271-5p, hsa-miR-1272, hsa-miR-1273h-5p, hsa-miR-1281,
hsa-miR-1283, hsa-miR-1284, hsa-miR-1285-3p, hsa-miR-1287-3p, hsa-miR-1287-5p, hsa-miR-1299, hsa-miR-1305, hsa-miR-1306-5p, hsa-miR-130a-5p, hsa-miR-1322, hsa-miR-133a-3p, hsa-miR-134-3p, hsa-miR-1343-3p, hsa-miR-1343-5p, hsa-miR-138-2-3p, hsa-miR-138-5p, hsa-miR-140-3p, hsa-miR-141-5p, hsa-miR-142-3p, hsa-miR-144-3p, hsa-miR-145-3p, hsa-miR-147a, hsa-miR-149-3p, hsa-miR-150-5p, hsa-miR-155-3p,
hsa-miR-155-5p, hsa-miR-15a-5p, hsa-miR-15b-5p, hsa-miR-16-5p, hsa-miR-17-5p, hsa-miR-181b-5p, hsa-miR-182-5p, hsa-miR-1827, hsa-miR-185-5p, hsa-miR-186-3p, hsa-miR-186-5p, hsa-miR-1910-3p, hsa-miR-1915-5p, hsa-miR-192-3p, hsa-miR-192-5p, hsa-miR-193b-3p, hsa-miR-193b-5p, hsa-miR-195-5p, hsa-miR-196a-3p, hsa-miR-196a-5p, hsa-miR-197-3p, hsa-miR-1976, hsa-miR-199a-3p, hsa-miR-199b-3p, hsa-miR-19a-3p,
hsa-miR-19b-3p, hsa-miR-203a-3p, hsa-miR-203a-5p, hsa-miR-203b-3p, hsa-miR-204-5p, hsa-miR-20a-5p, hsa-miR-20b-5p, hsa-miR-21-3p, hsa-miR-21-5p, hsa-miR-211-5p, hsa-miR-2115-5p, hsa-miR-2117, hsa-miR-214-3p, hsa-miR-215-5p, hsa-miR-216b-5p, hsa-miR-218-5p, hsa-miR-219a-5p, hsa-miR-219b-3p, hsa-miR-221-5p, hsa-miR-222-3p, hsa-miR-223-5p, hsa-miR-224-3p, hsa-miR-23a-3p, hsa-miR-23b-3p, hsa-miR-23c,
hsa-miR-24-3p, hsa-miR-2467-3p, hsa-miR-26b-5p, hsa-miR-296-3p, hsa-miR-29a-5p, hsa-miR-29b-3p, hsa-miR-300, hsa-miR-302a-3p, hsa-miR-302b-3p, hsa-miR-302c-3p, hsa-miR-302d-3p, hsa-miR-302e, hsa-miR-302f, hsa-miR-3065-3p, hsa-miR-3074-5p, hsa-miR-30a-5p, hsa-miR-30b-3p, hsa-miR-30c-1-3p, hsa-miR-30c-2-3p, hsa-miR-30c-5p, hsa-miR-31-5p, hsa-miR-3115, hsa-miR-3121-3p, hsa-miR-3122, hsa-miR-3130-3p,
hsa-miR-3135b, hsa-miR-3136-3p, hsa-miR-3140-3p, hsa-miR-3145-3p, hsa-miR-3149, hsa-miR-3150a-3p, hsa-miR-3151-5p, hsa-miR-3163, hsa-miR-3165, hsa-miR-3170, hsa-miR-3171, hsa-miR-3174, hsa-miR-3175, hsa-miR-3179, hsa-miR-3183, hsa-miR-3185, hsa-miR-3187-5p, hsa-miR-3190-3p, hsa-miR-3199, hsa-miR-3200-5p, hsa-miR-3202, hsa-miR-320a-3p, hsa-miR-320b, hsa-miR-320c, hsa-miR-320d,
hsa-miR-323a-5p, hsa-miR-329-3p, hsa-miR-329-5p, hsa-miR-335-3p, hsa-miR-335-5p, hsa-miR-338-3p, hsa-miR-339-5p, hsa-miR-33a-3p, hsa-miR-340-3p, hsa-miR-342-3p, hsa-miR-342-5p, hsa-miR-34a-5p, hsa-miR-3529-5p, hsa-miR-3605-5p, hsa-miR-3609, hsa-miR-361-3p, hsa-miR-3611, hsa-miR-362-3p, hsa-miR-3622b-5p, hsa-miR-3650, hsa-miR-3651, hsa-miR-3652, hsa-miR-3657, hsa-miR-365a-3p, hsa-miR-365a-5p,
hsa-miR-365b-3p, hsa-miR-365b-5p, hsa-miR-3662, hsa-miR-3663-5p, hsa-miR-3671, hsa-miR-3674, hsa-miR-3675-3p, hsa-miR-3675-5p, hsa-miR-3679-5p, hsa-miR-3682-5p, hsa-miR-3685, hsa-miR-3689a-3p, hsa-miR-3689b-3p, hsa-miR-3689c, hsa-miR-3689d, hsa-miR-3690, hsa-miR-3714, hsa-miR-372-3p, hsa-miR-373-3p, hsa-miR-374a-5p, hsa-miR-375-3p, hsa-miR-378a-3p, hsa-miR-378j, hsa-miR-379-3p, hsa-miR-379-5p,
hsa-miR-381-3p, hsa-miR-383-3p, hsa-miR-3908, hsa-miR-3913-5p, hsa-miR-3915, hsa-miR-3926, hsa-miR-3928-3p, hsa-miR-3929, hsa-miR-3934-5p, hsa-miR-3936, hsa-miR-3942-5p, hsa-miR-3977, hsa-miR-411-3p, hsa-miR-411-5p, hsa-miR-424-5p, hsa-miR-4254, hsa-miR-4255, hsa-miR-4257, hsa-miR-4265, hsa-miR-4266, hsa-miR-4273, hsa-miR-4279, hsa-miR-4284, hsa-miR-4286, hsa-miR-4289,
hsa-miR-4296, hsa-miR-4302, hsa-miR-4303, hsa-miR-4306, hsa-miR-4307, hsa-miR-4310, hsa-miR-4320, hsa-miR-4322, hsa-miR-4324, hsa-miR-4421, hsa-miR-4429, hsa-miR-4430, hsa-miR-4434, hsa-miR-4436a, hsa-miR-4436b-3p, hsa-miR-4438, hsa-miR-4446-5p, hsa-miR-4447, hsa-miR-4451, hsa-miR-4457, hsa-miR-4458, hsa-miR-4464, hsa-miR-4466, hsa-miR-4472, hsa-miR-4476,
hsa-miR-4478, hsa-miR-4487, hsa-miR-4491, hsa-miR-449b-3p, hsa-miR-4500, hsa-miR-450a-1-3p, hsa-miR-450b-5p, hsa-miR-4514, hsa-miR-4516, hsa-miR-4520-2-3p, hsa-miR-4520-3p, hsa-miR-4524a-5p, hsa-miR-4524b-5p, hsa-miR-4531, hsa-miR-4533, hsa-miR-4536-5p, hsa-miR-455-3p, hsa-miR-4632-5p, hsa-miR-4635, hsa-miR-4641, hsa-miR-4644, hsa-miR-4648, hsa-miR-4649-3p, hsa-miR-4650-3p, hsa-miR-4653-3p,
hsa-miR-4654, hsa-miR-4657, hsa-miR-4664-5p, hsa-miR-4666a-3p, hsa-miR-4668-3p, hsa-miR-4668-5p, hsa-miR-4669, hsa-miR-4677-5p, hsa-miR-4680-5p, hsa-miR-4684-5p, hsa-miR-4688, hsa-miR-4690-3p, hsa-miR-4692, hsa-miR-4695-5p, hsa-miR-4698, hsa-miR-4703-5p, hsa-miR-4705, hsa-miR-4707-3p, hsa-miR-4709-3p, hsa-miR-4716-3p, hsa-miR-4716-5p, hsa-miR-4719, hsa-miR-4722-3p, hsa-miR-4722-5p, hsa-miR-4723-3p,
hsa-miR-4724-5p, hsa-miR-4728-5p, hsa-miR-4731-5p, hsa-miR-4732-5p, hsa-miR-4738-3p, hsa-miR-4746-3p, hsa-miR-4747-5p, hsa-miR-4748, hsa-miR-4752, hsa-miR-4755-5p, hsa-miR-4761-5p, hsa-miR-4762-5p, hsa-miR-4764-5p, hsa-miR-4768-3p, hsa-miR-4768-5p, hsa-miR-4769-5p, hsa-miR-4775, hsa-miR-4779, hsa-miR-4780, hsa-miR-4782-3p, hsa-miR-4786-5p, hsa-miR-4793-3p, hsa-miR-4802-3p, hsa-miR-484, hsa-miR-490-3p,
hsa-miR-491-5p, hsa-miR-495-3p, hsa-miR-497-5p, hsa-miR-498-5p, hsa-miR-499b-5p, hsa-miR-5000-3p, hsa-miR-5006-3p, hsa-miR-5010-3p, hsa-miR-502-5p, hsa-miR-503-5p, hsa-miR-506-5p, hsa-miR-508-5p, hsa-miR-5087, hsa-miR-5089-5p, hsa-miR-510-3p, hsa-miR-511-5p, hsa-miR-512-3p, hsa-miR-513b-3p, hsa-miR-513c-5p, hsa-miR-514b-5p, hsa-miR-515-5p, hsa-miR-516a-3p, hsa-miR-516b-3p, hsa-miR-5186, hsa-miR-5189-5p,
hsa-miR-518a-5p, hsa-miR-5192, hsa-miR-5196-5p, hsa-miR-5197-5p, hsa-miR-519d-3p, hsa-miR-519d-5p, hsa-miR-519e-5p, hsa-miR-520a-3p, hsa-miR-520b-3p, hsa-miR-520c-3p, hsa-miR-520d-3p, hsa-miR-520e-3p, hsa-miR-520g-3p, hsa-miR-520h, hsa-miR-522-3p, hsa-miR-526b-3p, hsa-miR-527, hsa-miR-539-5p, hsa-miR-544b, hsa-miR-548ac, hsa-miR-548ae-3p, hsa-miR-548ah-3p, hsa-miR-548ah-5p, hsa-miR-548aj-3p, hsa-miR-548am-3p,
hsa-miR-548aq-3p, hsa-miR-548au-3p, hsa-miR-548bb-3p, hsa-miR-548c-3p, hsa-miR-548d-3p, hsa-miR-548h-3p, hsa-miR-548j-3p, hsa-miR-548s, hsa-miR-548u, hsa-miR-548x-3p, hsa-miR-548z, hsa-miR-552-3p, hsa-miR-5571-5p, hsa-miR-5581-3p, hsa-miR-5584-5p, hsa-miR-5586-3p, hsa-miR-5589-5p, hsa-miR-561-5p, hsa-miR-562, hsa-miR-5681a, hsa-miR-5683, hsa-miR-5685, hsa-miR-5688, hsa-miR-5695, hsa-miR-5697,
hsa-miR-5699-3p, hsa-miR-5700, hsa-miR-5703, hsa-miR-574-5p, hsa-miR-580-3p, hsa-miR-582-5p, hsa-miR-585-3p, hsa-miR-586, hsa-miR-590-3p, hsa-miR-593-3p, hsa-miR-605-3p, hsa-miR-6069, hsa-miR-607, hsa-miR-6071, hsa-miR-6077, hsa-miR-6079, hsa-miR-609, hsa-miR-6090, hsa-miR-610, hsa-miR-612, hsa-miR-6125, hsa-miR-6128, hsa-miR-6131, hsa-miR-6134, hsa-miR-615-3p,
hsa-miR-619-3p, hsa-miR-619-5p, hsa-miR-623, hsa-miR-625-5p, hsa-miR-627-3p, hsa-miR-629-3p, hsa-miR-642a-5p, hsa-miR-644a, hsa-miR-645, hsa-miR-646, hsa-miR-648, hsa-miR-6505-3p, hsa-miR-6506-5p, hsa-miR-6507-5p, hsa-miR-6511a-5p, hsa-miR-6512-3p, hsa-miR-6513-5p, hsa-miR-6516-3p, hsa-miR-661, hsa-miR-670-3p, hsa-miR-671-5p, hsa-miR-6715a-3p, hsa-miR-6717-5p, hsa-miR-6720-5p, hsa-miR-6727-3p,
hsa-miR-6731-5p, hsa-miR-6732-3p, hsa-miR-6735-5p, hsa-miR-6739-3p, hsa-miR-6742-5p, hsa-miR-6744-5p, hsa-miR-6747-3p, hsa-miR-6748-3p, hsa-miR-675-5p, hsa-miR-6751-3p, hsa-miR-6757-3p, hsa-miR-6759-5p, hsa-miR-6761-3p, hsa-miR-6763-5p, hsa-miR-6766-3p, hsa-miR-6769b-3p, hsa-miR-6771-3p, hsa-miR-6778-3p, hsa-miR-6778-5p, hsa-miR-6779-3p, hsa-miR-6779-5p, hsa-miR-6780a-5p, hsa-miR-6780b-3p, hsa-miR-6782-5p, hsa-miR-6783-3p,
hsa-miR-6785-5p, hsa-miR-6788-3p, hsa-miR-6788-5p, hsa-miR-6794-5p, hsa-miR-6796-5p, hsa-miR-6799-5p, hsa-miR-6804-5p, hsa-miR-6807-5p, hsa-miR-6808-5p, hsa-miR-6809-3p, hsa-miR-6813-3p, hsa-miR-6814-5p, hsa-miR-6818-3p, hsa-miR-6818-5p, hsa-miR-6825-3p, hsa-miR-6825-5p, hsa-miR-6826-5p, hsa-miR-6827-3p, hsa-miR-6828-3p, hsa-miR-6828-5p, hsa-miR-6830-3p, hsa-miR-6831-3p, hsa-miR-6832-5p, hsa-miR-6833-3p, hsa-miR-6833-5p,
hsa-miR-6838-5p, hsa-miR-6839-5p, hsa-miR-6840-3p, hsa-miR-6841-3p, hsa-miR-6843-3p, hsa-miR-6844, hsa-miR-6847-5p, hsa-miR-6848-3p, hsa-miR-6849-3p, hsa-miR-6851-5p, hsa-miR-6855-5p, hsa-miR-6860, hsa-miR-6864-5p, hsa-miR-6867-5p, hsa-miR-6872-3p, hsa-miR-6876-5p, hsa-miR-6878-5p, hsa-miR-6879-5p, hsa-miR-6880-5p, hsa-miR-6881-5p, hsa-miR-6883-5p, hsa-miR-6885-3p, hsa-miR-6890-5p, hsa-miR-6893-5p, hsa-miR-6895-3p,
hsa-miR-7-1-3p, hsa-miR-7-2-3p, hsa-miR-7-5p, hsa-miR-7106-5p, hsa-miR-7107-5p, hsa-miR-7111-3p, hsa-miR-7150, hsa-miR-7151-3p, hsa-miR-7152-5p, hsa-miR-7155-3p, hsa-miR-7156-5p, hsa-miR-7157-5p, hsa-miR-7158-3p, hsa-miR-7161-5p, hsa-miR-7162-5p, hsa-miR-7515, hsa-miR-760, hsa-miR-766-3p, hsa-miR-766-5p, hsa-miR-7703, hsa-miR-7705, hsa-miR-7843-5p, hsa-miR-7847-3p, hsa-miR-7977, hsa-miR-7978,
hsa-miR-8052, hsa-miR-8053, hsa-miR-8063, hsa-miR-8064, hsa-miR-8065, hsa-miR-8068, hsa-miR-8071, hsa-miR-8073, hsa-miR-8085, hsa-miR-8087, hsa-miR-874-5p, hsa-miR-875-3p, hsa-miR-885-3p, hsa-miR-887-5p, hsa-miR-892a, hsa-miR-922, hsa-miR-92a-3p, hsa-miR-92b-3p, hsa-miR-93-5p, hsa-miR-935, hsa-miR-939-3p, hsa-miR-939-5p, hsa-miR-940, hsa-miR-941, hsa-miR-942-3p,
hsa-miR-96-5p, hsa-miR-98-3p, hsa-miR-98-5p, hsa-miR-99b-3p, hsa-miR-99b-5p
